disorganized testis cords
Mus musculus, Mouse Genome Informatics, Mammalian Phenotype annotations of single-gene genotypes

derangement of the pattern of the attachments derived from the primordial seminiferous cords that differentiate into seminiferous tubules in adolescence

Identifier: MP:0006419
Synonyms: disorganised testis cords
Parent terms: is a abnormal testis cord formation

Genes whose perturbation gives this phenotype (7):
- Adgrg1 (adhesion G protein-coupled receptor G1): Adgrg1<tm1Lex>/Adgrg1<+> PMID:20981830
- Fgf9 (fibroblast growth factor 9): Fgf9<tm1Dor>/Fgf9<tm1Dor> PMID:11290325
- Foxc1 (forkhead box C1): Foxc1<tm1Blh>/Foxc1<tm1Blh> PMID:16412416
- m6Anu: m6Anu/m6Anu PMID:23469164
- Nr0b1 (nuclear receptor subfamily 0, group B, member 1): Nr0b1<tm1.1Lja>/Y PMID:12538527
- Smad1 (SMAD family member 1): Smad1<tm2Sor>/Smad1<tm2Sor> PMID:15198985
- Tcf21 (transcription factor 21): Tcf21<tm1Jrt>/Tcf21<tm1Jrt> PMID:15289436
